# pattern recognition receptor activity

Organism: Homo sapiens
Source: Gene Ontology annotations
Aspect: molecular function
Evidence codes: IBA biological aspect of ancestor; IDA direct assay; IEA electronic annotation; IMP mutant phenotype; ISS sequence or structural similarity; TAS traceable author statement

Combining with a pathogen-associated molecular pattern (PAMP), a structure conserved among microbial species to initiate an innate immune response.

Genes annotated directly (32):
- DHX16 (DEAH-box helicase 16): enables, IDA (part of antiviral innate immune response; occurs in cytoplasm; directly positively regulates ubiquitin binding) PMID:35263596
- FCN2 (ficolin 2): enables, IDA PMID:25344472; IDA PMID:8576206
- CLEC12A (C-type lectin domain family 12 member A): enables, IDA (part of negative regulation of inflammatory response; directly positively regulates protein tyrosine phosphatase activity) PMID:24631154; IMP PMID:31269448; IDA PMID:36542980; IEA
- MARCO (macrophage receptor with collagenous structure): enables, TAS PMID:10331948; IEA
- CLEC7A (C-type lectin domain containing 7A): enables, IDA PMID:11567029; ISS (occurs in dendritic cell; part of stimulatory C-type lectin receptor signaling pathway; part of response to yeast); IBA; IEA
- TLR3 (toll like receptor 3): enables, IDA (directly positively regulates molecular adaptor activity) PMID:16720699; IDA (occurs in intestinal epithelial cell; part of toll-like receptor 3 signaling pathway) PMID:17128265; IEA
- C1QTNF6 (C1q and TNF related 6): enables, IDA PMID:32041782; IBA
- FCN1 (ficolin 1): enables, IDA PMID:20032467; IMP PMID:21037097
- DMBT1 (deleted in malignant brain tumors 1): enables, TAS PMID:12681477; IDA PMID:19189310
- IFIH1 (interferon induced with helicase C domain 1): enables, IDA PMID:21217758; IDA (has input double-stranded RNA) PMID:23273991
- SCARA5 (scavenger receptor class A member 5): enables, IEA
- NOD2 (nucleotide binding oligomerization domain containing 2): enables, IDA PMID:12871942; IDA (has input RIPK2; part of nucleotide-binding oligomerization domain containing 2 signaling pathway; part of protein localization to plasma membrane) PMID:17355968; IDA PMID:22857257; IDA (has input RIPK2) PMID:23300079; 4 more
- CLEC4D (C-type lectin domain family 4 member D): enables, IDA PMID:23911656; IBA
- NOD1 (nucleotide binding oligomerization domain containing 1): enables, IDA (part of defense response to bacterium; part of nucleotide-binding oligomerization domain containing 1 signaling pathway; has input RIPK2) PMID:11058605; IDA PMID:12791997; IDA PMID:12796777; IDA PMID:12871942; 5 more
- TLR2 (toll like receptor 2): enables, IDA PMID:10384090
- FCN3 (ficolin 3): enables, IDA PMID:9694814
- GZMK (granzyme K): enables, IDA (part of complement activation, GZMK pathway) PMID:39914456
- AIM2 (absent in melanoma 2): enables, IDA (part of AIM2 inflammasome complex assembly; directly positively regulates signaling adaptor activity) PMID:26197926; IEA
- TLR7 (toll like receptor 7): enables, IMP PMID:38697119; IBA
- RIGI (RNA sensor RIG-I): enables, IDA (part of cytoplasmic pattern recognition receptor signaling pathway; directly positively regulates ubiquitin protein ligase activity) PMID:19576794; IDA (part of cytoplasmic pattern recognition receptor signaling pathway) PMID:19576794; IDA (part of cytoplasmic pattern recognition receptor signaling pathway; directly positively regulates signaling adaptor activity) PMID:19576794; IDA PMID:25119032; 3 more
- TRIM5 (tripartite motif containing 5): enables, IDA PMID:21512573
- NLRP6 (NLR family pyrin domain containing 6): enables, IDA PMID:31932628; IDA PMID:33377178; IDA (part of defense response to Gram-positive bacterium; part of NLRP6 inflammasome complex assembly; directly positively regulates molecular condensate scaffold activity) PMID:34678144
- ASGR1 (asialoglycoprotein receptor 1): enables, IDA (part of receptor-mediated endocytosis; directly positively regulates clathrin-cargo adaptor activity) PMID:29069408; IBA
- COLEC12 (collectin subfamily member 12): enables, IDA PMID:11564734; IBA
- CLEC6A (C-type lectin domain containing 6A): enables, IDA PMID:23911656; ISS (occurs in macrophage; part of stimulatory C-type lectin receptor signaling pathway); IBA; IEA
- CARD8 (caspase recruitment domain family member 8): enables, IDA PMID:33542150; IBA
- MBL2 (mannose binding lectin 2): enables, IDA PMID:9087411
- MSR1 (macrophage scavenger receptor 1): enables, IDA (occurs in plasma membrane; directly positively regulates protein tyrosine kinase activity) PMID:29057947; IEA
- TLR5 (toll like receptor 5): enables, IDA (part of toll-like receptor 5 signaling pathway; directly positively regulates signaling adaptor activity) PMID:14625549; IDA (occurs in intestinal epithelial cell; part of toll-like receptor 5 signaling pathway) PMID:17128265
- NLRP1 (NLR family pyrin domain containing 1): enables, IDA (part of NLRP1 inflammasome complex assembly) PMID:33243852; IBA
- TLR9 (toll like receptor 9): enables, IDA (occurs in dendritic cell; occurs in endoplasmic reticulum) PMID:14716310; IDA (occurs in early endosome membrane) PMID:14716310; IDA (occurs in early endosome membrane; directly positively regulates diadenylate cyclase activity) PMID:14716310; IDA (occurs in early endosome membrane; directly positively regulates signaling adaptor activity) PMID:14716310; 2 more
- CLEC4E (C-type lectin domain family 4 member E): enables, IDA PMID:24101491; IBA; IEA

Genes annotated directly: enables, IBA (13):
FCER2, ASGR2, CLEC4A, CLEC4C, CD207, CD209, CLEC4F, CLEC10A, PYCARD, TLR8, CLEC17A, CLEC4G, CLEC4M

Complexes and other annotated entities (10):
- CL-LK-MASP1 lectin-protease complex: enables, IDA PMID:24174618
- CL-LK-MASP2 lectin-protease complex: enables, IDA PMID:24174618
- FCN1-MASP1 lectin-protease complex: enables, IDA PMID:16116205
- FCN1-MASP2 lectin-protease complex: enables, IDA PMID:16116205
- FCN2-MASP1 lectin-protease complex: enables, IDA PMID:17215869
- FCN2-MASP2 lectin-protease complex: enables, IDA PMID:17215869
- FCN3-MASP1 lectin-protease complex: enables, IDA PMID:17215869
- FCN3-MASP2 lectin-protease complex: enables, IDA PMID:17215869
- MBL2-MASP1 lectin-protease complex: enables, IDA PMID:22966085
- MBL2-MASP2 lectin-protease complex: enables, IDA PMID:22966085

Further genes annotated to more specific terms (14):
- PGLYRP3 (peptidoglycan recognition protein 3)
- LY96 (lymphocyte antigen 96)
- TLR6 (toll like receptor 6)
- CD180 (CD180 molecule)
- TLR4 (toll like receptor 4)
- CD14 (CD14 molecule)
- PGLYRP2 (peptidoglycan recognition protein 2)
- ZBP1 (Z-DNA binding protein 1)
- CD36 (CD36 molecule (CD36 blood group))
- PGLYRP4 (peptidoglycan recognition protein 4)
- PGLYRP1 (peptidoglycan recognition protein 1)
- PTAFR (platelet activating factor receptor)
- SCARB1 (scavenger receptor class B member 1)
- TLR1 (toll like receptor 1)

Identifier: GO:0038187
Synonyms: PRR; PRR activity
Parent terms: is a signaling receptor activity
Child terms with annotated genes: lipopolysaccharide immune receptor activity (9); peptidoglycan immune receptor activity (5); lipoteichoic acid immune receptor activity (2); double-stranded RNA immune receptor activity (2)
